animal organ development
Danio rerio, Gene Ontology annotations

Development of a tissue or tissues that work together to perform a specific function or functions. Development pertains to the process whose specific outcome is the progression of a structure over time, from its formation to the mature structure. Organs are commonly observed as visibly distinct structures, but may also exist as loosely associated clusters of cells that work together to perform a specific function or functions.

Identifier: GO:0048513
Synonyms: development of an organ; organogenesis
Parent terms: is a animal gross anatomical part developmental process
Child terms with annotated genes: kidney development (169); brain development (387); sensory organ development (523); heart development (430); muscle organ development (125); gonad development (14); animal organ morphogenesis (606); respiratory tube development (6); lung development (6); pancreas development (99); animal organ regeneration (18); biomineral tissue development (39); skin development (29); maintenance of animal organ identity (1); hematopoietic or lymphoid organ development (16); embryonic organ development (446); gland development (168); swim bladder development (15); animal organ maturation (9); cartilage development (107); convergent extension involved in organogenesis (8); bone development (47); mesenchyme development (144); adipose tissue development (3); gallbladder development (1)
Aspect: biological process
Further genes annotated only to more specific terms: 1637
Evidence codes: IBA biological aspect of ancestor; IEA electronic annotation; IMP mutant phenotype; ISS sequence or structural similarity

Genes annotated directly (3):
- nr6a1a (nuclear receptor subfamily 6, group A, member 1a): involved in, ISS
- nr6a1b (nuclear receptor subfamily 6, group A, member 1b): involved in, ISS
- selenoh (selenoprotein H): acts upstream of or within, IMP PMID:27588899

Genes annotated directly: involved in, IEA (129):
- adgrv1 (adhesion G protein-coupled receptor V1)
- agrn (agrin)
- ahr1a (aryl hydrocarbon receptor 1a)
- alx4a (ALX homeobox 4a)
- alx4b (ALX homeobox 4b)
- ankar (ankyrin and armadillo repeat containing)
- ap1b1 (adaptor related protein complex 1 subunit beta 1)
- apc (APC regulator of WNT signaling pathway)
- apc2 (APC regulator of WNT signaling pathway 2)
- armc1l (armadillo repeat containing 1, like)
- armc2 (armadillo repeat containing 2)
- armc3 (armadillo repeat containing 3)
- armc5 (armadillo repeat containing 5)
- armc6 (armadillo repeat containing 6)
- arnt (aryl hydrocarbon receptor nuclear translocator)
- arnt2 (aryl hydrocarbon receptor nuclear translocator 2)
- arvcfa (ARVCF delta catenin family member a)
- arvcfb (ARVCF delta catenin family member b)
- bmal1a (basic helix-loop-helix ARNT like 1a)
- bmal1b (basic helix-loop-helix ARNT like 1b)
- bmal2 (basic helix-loop-helix ARNT like 2)
- celsr1a (cadherin EGF LAG seven-pass G-type receptor 1a)
- clocka (clock circadian regulator a)
- clockb (clock circadian regulator b)
- csf1ra (colony stimulating factor 1 receptor, a)
- ctnnb1 (catenin beta 1)
- ctnnd1 (catenin delta 1)
- ctnnd2a (catenin delta 2a)
- ctnnd2b (catenin delta 2b)
- dand5 (DAN domain BMP antagonist family member 5)
- dlb (deltaB)
- dlc (deltaC)
- eif2b4 (eukaryotic translation initiation factor 2B subunit delta)
- epas1a (endothelial PAS domain protein 1a)
- foxe1 (forkhead box E1)
- fras1 (Fraser extracellular matrix complex subunit 1)
- fzd3a (frizzled class receptor 3a)
- fzd3b (frizzled class receptor 3b)
- gdf3 (growth differentiation factor 3)
- gdnfa (glial cell derived neurotrophic factor a)
- gsc (goosecoid)
- her15.2 (hairy and enhancer of split-related 15, tandem duplicate 2)
- her2 (hairy-related 2)
- her4.2 (hairy-related 4, tandem duplicate 2)
- her4.3 (hairy-related 4, tandem duplicate 3)
- her4.4 (hairy-related 4, tandem duplicate 4)
- her4.5 (hairy-related 4, tandem duplicate 5)
- hif1al (hypoxia inducible factor 1 subunit alpha, like)
- hif1al2 (hypoxia inducible factor 1 subunit alpha, like 2)
- hivep2b (HIVEP zinc finger 2b)
- hoxa1a (homeobox A1a)
- hoxb1a (homeobox B1a)
- hoxb1b (homeobox B1b)
- hoxc1a (homeobox C1a)
- hspbp1 (HSPA (Hsp70) binding protein 1)
- ift54 (intraflagellar transport 54)
- insm1a (INSM transcriptional repressor 1a)
- jupa (junction plakoglobin a)
- jupb (junction plakoglobin b)
- kifap3b (kinesin-associated protein 3b)
- kpna1 (karyopherin subunit alpha 1)
- kpna3 (karyopherin subunit alpha 3)
- kpna5 (karyopherin subunit alpha 5)
- kpna6 (karyopherin subunit alpha 6)
- kpnb1 (karyopherin subunit beta 1)
- lrp5 (low density lipoprotein receptor-related protein 5)
- megf8 (multiple EGF-like-domains 8)
- ncoa1 (nuclear receptor coactivator 1)
- ncoa2 (nuclear receptor coactivator 2)
- ncoa3 (nuclear receptor coactivator 3)
- nek10 (NIMA-related kinase 10)
- nek8 (NIMA-related kinase 8)
- npas1 (neuronal PAS domain protein 1)
- npas2 (neuronal PAS domain protein 2)
- npas3 (neuronal PAS domain protein 3)
- npas4a (neuronal PAS domain protein 4a)
- npas4l (neuronal PAS domain protein 4 like)
- ntrk3a (neurotrophic tyrosine kinase, receptor, type 3a)
- ntrk3b (neurotrophic tyrosine kinase, receptor, type 3b)
- nup133 (nucleoporin 133)
- odad2 (outer dynein arm docking complex subunit 2)
- pgfb (placental growth factor b)
- pkp1a (plakophilin 1a)
- pkp1b (plakophilin 1b)
- pkp2 (plakophilin 2)
- pkp3b (plakophilin 3b)
- pkp4 (plakophilin 4)
- plxna3 (plexin A3)
- rap1gds1 (RAP1, GTP-GDP dissociation stimulator 1)
- rsph14 (radial spoke head 14 homolog)
- rttn (rotatin)
- shha (sonic hedgehog signaling molecule a)
- shhb (sonic hedgehog signaling molecule b)
- si:ch73-105b23.6 (si:ch73-105b23.6)
- si:dkey-191g9.5 (si:dkey-191g9.5)
- si:dkey-21e13.3 (si:dkey-21e13.3)
- sim1a (SIM bHLH transcription factor 1a)
- slc2a10 (solute carrier family 2 member 10)
- slit3 (slit homolog 3 (Drosophila))
- smarca4b (SWI/SNF related BAF chromatin remodeling complex subunit ATPase 4b)
- tbc1d23 (TBC1 domain family, member 23)
- tgm1 (transglutaminase 1, K polypeptide)
- tgm1l1 (transglutaminase 1 like 1)
- tgm1l2 (transglutaminase 1 like 2)
- tgm1l3 (transglutaminase 1 like 3)
- tgm1l5 (transglutaminase 1 like 5)
- tgm1l6 (transglutaminase 1-like 6)
- unc45b (unc-45 myosin chaperone B)
- vegfaa (vascular endothelial growth factor Aa)
- vegfab (vascular endothelial growth factor Ab)
- wdr11 (WD repeat domain 11)
- wnt1 (wingless-type MMTV integration site family, member 1)
- wnt10a (wingless-type MMTV integration site family, member 10a)
- wnt10b (wingless-type MMTV integration site family, member 10b)
- wnt11f2 (wnt 11, family member 2)
- wnt16 (wingless-type MMTV integration site family, member 16)
- wnt2 (wingless-type MMTV integration site family member 2)
- wnt4 (wingless-type MMTV integration site family, member 4)
- wnt4b (wingless-type MMTV integration site family, member 4b)
- wnt5a (wingless-type MMTV integration site family, member 5a)
- wnt5b (wingless-type MMTV integration site family, member 5b)
- wnt6a (wingless-type MMTV integration site family, member 6a)
- wnt6b (wingless-type MMTV integration site family, member 6b)
- wnt7ab (wingless-type MMTV integration site family, member 7Ab)
- wnt7ba (wingless-type MMTV integration site family, member 7Ba)
- wnt7bb (wingless-type MMTV integration site family, member 7Bb)
- wnt8a (wingless-type MMTV integration site family, member 8a)
- zer1 (zyg-11 related, cell cycle regulator)
- zyg11 (zyg-11 family member, cell cycle regulator)

Genes annotated directly: involved in, IBA (4):
- fxr1 (FMR1 autosomal homolog 1)
- rai2 (retinoic acid induced 2)
- tlx2 (T cell leukemia homeobox 2)
- tlx3a (T cell leukemia homeobox 3a)
